GO term: insulin secretion
Species: Bos taurus
Database: Gene Ontology annotations
Description: The regulated release of proinsulin from secretory granules accompanied by cleavage of proinsulin to form mature insulin. In vertebrates, insulin is secreted from B granules in the B cells of the vertebrate pancreas and from insulin-producing cells in insects.
Identifier: GO:0030073
Parent terms: is a protein secretion; is a peptide hormone secretion
Child terms with annotated genes: insulin secretion involved in cellular response to glucose stimulus (7)
Aspect: biological process
Evidence codes: IBA biological aspect of ancestor; IDA direct assay; IEA electronic annotation; ISA sequence alignment; ISS sequence or structural similarity

Genes annotated directly (6):
- MAFA (MAF bZIP transcription factor A): involved in, IBA
- GH1 (growth hormone 1): involved in, IDA PMID:12881203
- SLC30A8 (solute carrier family 30 member 8): involved in, IBA; IEA
- FKBP1B (FKBP prolyl isomerase 1B): involved in, ISA PMID:12508222
- PARK7 (Parkinsonism associated deglycase): involved in, ISS; IEA
- ADCYAP1 (adenylate cyclase activating polypeptide 1): involved in, ISS

Genes annotated directly: involved in, IEA (7):
HNF1B, FAM3B, HNF1A, SNX19, PTPRN, CPLX3, SNAPIN

Further genes annotated to more specific terms (6):
- FSHR (follicle stimulating hormone receptor)
- PRKACA (protein kinase cAMP-activated catalytic subunit alpha)
- FSHB (follicle stimulating hormone subunit beta)
- SELENOT (selenoprotein T)
- RAB11B (RAB11B, member RAS oncogene family)
- RAB11FIP2 (RAB11 family interacting protein 2)
